Gene set: PMC9087946-12916 2022 2362 MOESM1 ESM.docx-0-AXL AXL
Species: Homo sapiens
Database: Enrichr library Rummagene kinases
Study: PMC9087946
Set type: gene sets mined from supplementary tables of open-access papers
Resource: https://rummagene.com/

Genes (11):
MAML2, FGFR2, HRAS, MUSK, RELA, CIC, ESR1, NTRK2, PLAG1, TAF15, TTF1
